Organism: Homo sapiens
Source: HGNC gene groups

Members (3):
- CASP2 (caspase 2)
- PIDD1 (p53-induced death domain protein 1)
- CRADD (CARD and death domain containing adaptor protein)

Gene group: Caspase-2 PIDDosome complex
Caspase-2-driven apoptosis is elicited in blood cells failing cytokinesis and extra centrosomes are necessary to trigger this cell death. Activation of caspase-2 depends on the PIDDosome multi-protein complex, and priming of PIDD1 at extra centrosomes is necessary for pathway activation References: PMID:15073321, PMID:22095286, PMID:39475598.
Identifier: HGNC group 3431
